Organism: Rattus norvegicus
Source: miEAA, GO Annotations indirect mature

microRNAs (3):
- rno-miR-140-3p
- rno-miR-17-5p
- rno-miR-290

microRNA set: photoreceptor inner segment (GO:0001917)
